# Galloway-Mowat syndrome 9

Organism: Homo sapiens
Source: Alliance of Genome Resources disease annotations
Evidence codes: IAGP association of genotype and phenotype

A Galloway-Mowat syndrome characterized by onset of nephrotic syndrome with proteinuria in infancy or early childhood that has material basis in homozygous mutation in the GON7 gene on chromosome 14q32.

Associated genes (1):
- GON7 (GON7 subunit of KEOPS complex): implicated, IAGP

Identifier: DOID:0061292
Synonyms: GAMOS9
Parent terms: is a autosomal recessive disease; is a Galloway-Mowat syndrome
